Transcription factor: ZBTB17 (zinc finger and BTB domain containing 17)
Species: Homo sapiens
Database: ChEA3 tissue library, circulatory
Content: genes co-expressed with the factor in samples of this tissue

Co-expressed genes (300):
GALK1, UNC45A, TRMT2A, SELENOO, PPP1R37, PEX10, TNIP2, RBM10, ZNF775, KEAP1, STK11, RABEP2, PPP4C, CAPN10, PWWP2B, NEURL4, ZNF205, E4F1, TYK2, ELMO3, SGSM2, WDR24, PNPLA6, MAPK12, OGFOD2,
TMEM121, ZNF79, BORCS6, FBXW5, FDXR, ZNF74, TIGD5, FBXL19, ABHD17A, ZNF324B, STRIP1, ZNF282, CTDP1, TAF6L, CPSF1, EHMT2, LZTR1, AARS2, LLGL1, FZR1, EDC4, PAOX, MOB2, SGSM3, PLCB3,
AMDHD2, VILL, BRF1, TOP3B, ZBTB48, TRABD, NME3, LRRC45, PPP1R26, FLII, POLRMT, ZFTRAF1, FBXL14, FAAP100, GPS1, FCSK, THAP11, ZNF653, CORO1B, TPGS1, TRAPPC5, EGLN2, NTHL1, SCRIB, TRIM3,
CSNK1G2, MUTYH, JMJD7, STK25, STARD10, UAP1L1, MON1A, SMARCD2, AKAP8L, IRF2BP1, UBE2O, FBF1, STX10, TECPR1, DAPK3, PRKAR1B, DGKQ, RECQL5, DGKZ, RGS19, ESS2, OXLD1, RAB11FIP3, MAD1L1, CDK9,
RNF31, ZNF771, ZNF524, PPP6R2, KIAA2013, CTU1, BTBD2, ARRDC1, ABHD16A, TUBGCP2, ZNF71, ZNF76, CACFD1, TRMT1, CCDC102A, SLC33A2, PLEKHG4, GALE, MPND, WDR13, VPS18, CTB-50L17.10, CEP131, NR2F6, ANAPC2,
SPSB3, RHPN1, UBTD1, SIPA1, ZGPAT, LRRC14, TMEM250, ZNF768, PPP1R35, CPLANE2, PFKL, ATG4B, TMEM102, GNRHR2P1, CACTIN, PIAS4, USF1, NISCH, MUS81, NUBP2, VPS51, OPRL1, SCRN2, SLC35E4, NELFB,
TCF25, TSSC4, PNKP, ARMC5, POMT1, PTDSS2, HAGHL, RNF123, RP13-128O4.3, PLEKHG5, CCDC61, MCRIP1, TEPSIN, PGAP6, IMPDH1P10, ZBTB22, HGS, NPEPL1, EXOC7, TAOK2, APBB1, CDH24, B3GALT6, RITA1, MACROD1,
VPS37D, FAM171A2, ADCK2, ZFYVE19, INTS5, GSDMD, SNAP47, TRIM65, SLC9A5, XAB2, HDAC10, HEXIM2, TCIRG1, ESRRA, ZBTB42, HTRA2, UCKL1, EIF3G, NPRL2, THAP7, CROCC, DNAJC5, C14orf93, URAHP, CXXC1,
ENKD1, TRIM47, DUS1L, RFXANK, POLG, HYAL3, AGAP3, ROM1, SSBP4, MIGA2, PGS1, BBC3, HS1BP3, RPUSD2, SLC4A11, VPS16, CHMP6, AIP, TBL3, ANKRD54, CCDC85B, CCDC142, RBM14-RBM4, COMT, SLC26A1,
CDC34, DNASE1L2, KDM8, IFT140, SHARPIN, CERS1, R3HCC1, GMPPB, TAB1, TMEM161A, CUL9, NAGPA, PTCHD3P1, YJU2B, THEM6, KIF1C, DUS3L, EEF2, EFNA4, DDX49, FHOD1, ZNF692, NADK, RNF40, FASTK,
LTB4R2, FSCN1, KLHL25, NMRAL1, SPATA20, ETNK2, ZNF646, RP11-262H14.5, FSD1, ZNF574, TARBP2, CMTM1, ACTR1B, RAC3, ZBTB45, SLC45A3, DHX34, GPX1, AC129492.1, ARMC6, CDC37, NFKBIL1, P4HTM, ZNF815P, MBD3,
WDR18, KLC4, PHRF1, RPS5, LEMD2, SAMD10, PIH1D1, CCDC188, HSF1, FPGS, C17orf67, ZNF672, DALRD3, ST3GAL3, ACSF2, TYSND1, DNM2, ME3, TOR4A, USP19, SENP3, CLCN7, ELAC2, BRPF1, MED16
